Organism: Homo sapiens
Source: Harmonizome dataset Allen Brain Atlas Adult Human Brain Tissue Gene Expression Profiles
Set type: tissue
Association: gene-tissue associations by differential expression of gene across tissues
Measurement: gene expression by microarray

High expression (1198):
TEAD4, PLAUR, ADGRD1, ADARB2, SULT2B1, LHFPL3, BBS7, RORA, ACSL3, CELF2, MID2, TLK1, ADAM12, NEXN, CASQ2, MMP15, CNTN4, TMEM50B, MEX3B, ATP2A2, PALM2AKAP2, RSRC1, IMPA1, CTNNB1, GSR,
STC2, ANKRD9, FAM209A, RDH12, CCDC25, CYLD, TGFBR2, SLC1A1, STK35, CTNND1, FRMPD1, PTPN4, TPD52, LHFPL4, B3GLCT, HEBP2, BRMS1L, TRIM37, PDE4D, KIAA0232, MYO1B, LOC653513, STXBP6, MCF2, TMEM41A,
TSPAN2, SPHAR, PTPRM, ANKRD34C, FAM110A, OLFM3, BCHE, SETD7, PCDHB14, ABHD12B, CILK1, NTAQ1, KCNQ3, HMG20A, FEM1C, EXTL2, ELMO1, CARD11, CLDN12, ADCY8, SCN1A, LEF1, MAP4, LSAMP, CIT,
LOC100129781, ATP2C1, ELAPOR2, VOPP1, AP1S3, DHX58, DEFB1, ITSN2, ASAP1, ST3GAL5, INPP4B, TAFA4, IFT57, SMPX, KLHL41, ATP1B3, PRKCH, RAB4A, CLMN, MRPL34, DTX2, GSG1L, BDH2, ZNF223, RASSF5,
FAM20C, ICA1, SLC23A2, LYPD6B, STPG1, TGOLN2, CHAC1, TGFBR1, FSTL4, ATAD2, NMT2, SHOX2, ROBO1, ABCB10, SH2D4A, PITPNM1, RASGRF1, LIN28B, TESK1, DHX36, KCTD17, QTGAL, SHISA9, PAPPA, MRAP2,
LYPD6, MANEA, TENM4, C1QTNF2, PYGM, RASSF3, CYP2J2, STK38L, KDM7A-DT, PANK1, STS, HDAC9, PCDHB10, COL4A3, HSPA12A, CHRNA5, RTTN, IL1RAP, CACNA1G, PCP4, TBK1, SESN3, OTUB2, PPP1R17, PAQR9,
TRPM4, RAB6D, CCDC91, DENND2D, RGS3, IKZF1, FLJ32790, SEMA3E, DHX57, TEX30, MARCHF3, ATP6AP2, GPR4, ANKEF1, HTR7, FAM86C1P, ZNF41, LRRC49, ZNF875, ADAM23, SPOCK1, GALNT14, CLASP2, SCP2, AFG1L,
CREG1, EQTN, EML4, LACC1, TARS1, GOLGA2P7, PHACTR2, TANC1, GRAMD2A, XKR4, RILP, FAM220A, C2CD2, PCDHGA1, PTAR1, NTNG1, KDM7A, PRKG2, AIRIM, PLEKHG4B, MGC12916, BUD31, TCF7L2, SPTSSB, LRTM2,
SLC8A1, SLC16A14, ABTB3, TMOD3, VAV3, PPP2CA, UGP2, SLCO4A1, REPS2, UNC5B-AS1, PTPRJ, ST8SIA6, RGS16, KNDC1, LRRTM1, TENM3, ARID5B, TUBG1, CCBE1, APLP2, OSBPL2, ILDR2, CNTNAP5, FRAS1, ZFHX3,
PDGFRL, C6orf120, SCAMP1, CYTH2, CRACR2A, PRKAR1A, XPR1, MEI1, AMOTL1, NFASC, AP1AR, PTPRA, CARTPT, NOG, GABBR1, PPM1J, SLC25A40, PEBP1, GLRA3, ENPP5, INSIG2, RGS8, HTR7P1, MIMS2, NAPEPLD,
RNF14, MRPL27, UROS, VANGL1, ATP10A, KIAA0319, NPL, PCDHB6, GNL2, RAD54B, CS, ENAH, OSBPL5, DPYS, MTMR7, RAP1GDS1, ITGA5, CHRNA2, GTF2IRD1, CACNA1C, PLS1, ADCY3, ARG2, THAP10, MTUS2,
SHISAL1, EEF2KMT, N4BP3, WNT5B, TMEM108, KITLG, VWC2L, RASSF4, WNT10A, PFKFB2, TMEM131, ETV6, HARS1, MAP4K2, MAMDC2, CDS1, ZDHHC5, FAM169A, GDPD5, CYFIP2, KLHL15, WNT2, LRRC66, SLC16A6P1, PITPNC1,
NSMCE2, ASCL2, EPS15L1, BLTP1, PIGX, LRRC39, DHRS4L1, CDC42BPA, UBL4B, HCN4, TMEM65, FGF13, DNER, FAM20A, AIFM3, FZD4, TMEM242, HS3ST3B1, RAB3C, PSMB4, GJC1, VEGFC, SIKE1, TRNP1, RELL2,
PTPN3, COX7B, SH3KBP1, LRRTM2, ABCA6, RALB, WNT3, CRH, DNAJB4, RNASEL, ATRN, ELMOD1, HMGB3, RPEL1, PTH2R, KCNA3, ZDHHC22, DBNDD1, TSPAN14, TP53I3, IPCEF1, NANS, KLHL7, ZNF295-AS1, ZNF284,
KIAA0825, TAP1, IGSF3, DPP3, SLC24A2, LOC440434, GFRA1, BAG4, RASGRP2, ADGRG6, PPP4R4, ZMAT4, FAM135B, LYPD5, ZBTB1, PLXDC2, CD247, CTSC, HS6ST2, SSR3, SLC17A6, ENOX1, KIRREL3, NKD1, ADRA1D,
YTHDF3, HABP2, WDR31, KCNK13, SNAPC3, PPP2CB, CNKSR3, ZNF404, PRSS23, MANSC1, GSS, LOC389607, NRCAM, MAPRE2, PPP3CC, GOLGA2P10, GARS1, HMGB3P6, HRH3, MTX2, MYH10, TRPC3, PCDHB7, ITGA4, CDK7,
B4GALT6, CPNE7, LYSMD2, INPP5A, PRXL2A, FZD8, MED19, CPLX3, NARS1, AHSA1, ABCA9, VCPIP1, HYCC2, IL1RAPL2, ALKBH5, IL1RAPL1, PLEKHA6, THSD4, NDUFAF5, SLC8A3, SLC35B4, KCNH5, CRYGD, HMGCLL1, NSUN3,
SEZ6L, PRPS2, RASL11A, AKR1C1, DCAF17, CHM, CLEC2L, TDRG1, SESTD1, OVCH1, EME1, SYCP1, CD99L2, CNTN5, NLGN4X, KCNIP4, SRPK2, ERG28, VWA8, TAF11, HPS1, GULP1, PKM, SMCO2, CCDC122,
IRAG1, CCDC136, CTPS1, COCH, CDADC1, PLEKHJ1, COL4A4, IFI27L1, CCDC85A, NOD2, FKBP2, AKR1C4, HCFC1R1, SLC16A6, CPSF3, ITM2A, INSYN1, RAB6A, COL23A1, DCPH1, USB1, TNFRSF11A, NBPF4, UBE2V2, LAMA3,
WBP4, MAN1A2, GATD3, HMGXB3, CNNM2, ALG11, KLHL5, DMBX1, E2F7, MATN3, PCOLCE2, PRICKLE1, MYO5B, TANGO2, PPM1E, DGKI, NDUFS1, CITED2, SIPA1L2, TSHZ2, XPO5, OC90, PPM1L, MMGT1, NEFM,
RELCH, NIPA2, SACS, HS6ST3, CCDC146, LHX9, CHRNA4, REEP5, ZWINT, JAK1, RCC2, MRPL12, GRIP2, SLC25A24, MYH7B, SAMD15, RRP9, TMTC1, EIF2AK3, BTBD1, RETREG1, FCHSD1, EYA4, SOX14, NDUFAF4,
TMEM63B, TMEM127, HAPLN4, PEAK1, ST8SIA1, GOLM2, TINCR, CAMK2D, NDUFA6, TRAF5, TWNK, RGS7BP, SMIM13, DEFA5, FOXP2, DYNLT5, PPP1R12B, ELAVL1, ADNP2, PLPP6, QARS, UST, SAMD5, RUBCNL, PLEKHG1,
WLS, LMO7DN, HERPUD1, RABGEF1, SLC24A3, IDI1, KLF12, FAM32A, BZW1, MYL2, CEND1, PLCD3, PRDM4, MYO9A, PAQR3, RGS7, NDUFA1, PDHX, MEF2A, TNFAIP3, GFM2, FIGN, GOLT1A, SGPP2, CDK16,
CCDC68, LRP8, CRTAC1, NME5, SULF1, CHRM2, CHRNA3, AFG3L2, ARHGAP44, RSPO3, ZNF175, GCLC, ZDHHC6, DDIT3, CHMP7, SVOPL, TPMT, NDFIP1, COPS9, TMEM126B, RPP30, DNAJC18, GPA33, FAM3B, PLAGL1,
PLEKHA7, LOC150519, SLC2A6, PBX4, HSPH1, PCDHB2, SCG2, MCCC2, SHQ1, ETHE1, NRIP3, PREPL, KRT222, C1RL, ARCN1, DHRS4, DNASE1L3, RAB11FIP5, SDR16C5, PVALB, TMEM184C, GALM, HMGB3P1, EHBP1, RBBP9,
CHCHD10, IFT38, SNX3, NALF1, SYNDIG1L, ATP6V1F, ATR, WNT6, DNAJC16, JDP2, CFAP20, KLHL13, SOCS6, FAM209B, MLYCD, INA, LOC728743, PDE3A, LINC01260, PITPNA, SCRN3, RNF19B, KCNC3, TPP2, CDC37L1,
DNAH5, DYRK3, KCNA4, MTCH2, EIF4G3, C10orf88, CPNE4, GPAT2, GREM2, PFKM, RNF6, VPS36, SLC39A14, DLEU7, ME3, PCDHA3, EIF2AK1, CALML3, SLITRK6, DDAH1, NDC1, TMED5, ADORA1, RASGEF1B, PCTP,
LIG4, SMS, SPART-AS1, GSTO2, LAG3, MRPS35, OCIAD2, LOC100289361, NALCN, ARL9, TCERG1L, C11orf24, RSU1, ACP1, SLC25A12, EIF2AK4, C8orf82, NKIRAS1, EPN3, SEPTIN6, CNOT1, PCCA, SRPRA, SPANXB1, MFSD11,
PLCB4, TRIM21, FGF7P6, C1orf53, SLC7A2, CYP27C1, GNL3, SLC2A13, AKAP6, ASIC4, SNX9, MED21, ERO1A, METRNL, RNF185, CSRP2, ZNF470, ALKBH6, ABHD12, TMEM141, NDST1, PPFIBP1, PI15, GNAL, FAM135A,
CPNE9, PLS3, ELP2, SPATA22, NUDT18, CYCS, LRPPRC, SUCLA2, YWHAZ, SYT11, CLCN4, GABBR2, ANKS1B, MACROD2, SMAGP, R3HCC1, EOGT, SACM1L, NABP1, OXGR1, MAP9, FAR2, MRPL15, YOD1, FNDC5,
SLC6A17, SLC25A10, PGK1, PIK3CD, YARS1, GHITM, AMZ1, APP, OPRL1, MAP7D2, LRRC17, PROX1, GRIN2D, SHISAL2A, SLC3A1, AIFM1, ZNF684, LOC100128775, CLYBL, RUNX1-IT1, MRPS15, SLC38A8, FAT3, DDX24, SH3BGRL2,
C20orf96, SH3RF2, CD72, SLC38A1, ADM, ITSN1, GALNT11, FKBP4, ARFGEF1, PDK3, FGF7, UQCC5, SETD3, KCNC2, MYO5BP2, STUM, CPLX1, NCDN, RWDD2B, ANO5, RNF182, FAM86C2P, TMEM177, RIMKLA, RUNX2,
XPOT, RHOT1, OPCML, RAB29, ATP6V1B2, ITGA8, STN1, TUBA8, DNAAF1, GPC1, PCDHB8, CATSPERT, NDUFB9, OPN1MW, STRIP2, SLITRK3, AUH, PARVG, SLC35E1, SYMPK, PPARGC1A, TNFRSF19, GPR161, L3MBTL3, RTN4IP1,
LAMTOR2, RETSAT, RIMS3, HOMER2, AAK1, STK24, NAPA, DEPTOR, SNRNP70, ATP5F1C, PDHA1, ATP5PD, CD79A, MINDY3, TTBK2, POFUT4, BSPRY, B3GALT1, AK8, GLYAT, TTC9C, NDUFB8, ATP5MC3, RBM19, EIF5A2,
RNF19A, KATNAL2, FDX1, CAMSAP2, CTIF, AGPAT1, RBP1, MRPL55, MPDU1, NCOA2, SOCS4, ARHGAP24, CDV3, SHD, CACNA1D, KAT2A, C3orf70, SLC27A4, NSDHL, OR3A2, UBLCP1, PRDX2, SIK3, MYL6, IQCF2,
PTPRS, WDR45, HCN2, BHLHE40, IMPG2, ZNF260, PARP8, SDC1, NCEH1, GPR63, TPGS1, CAB39, PIGW, NUDT22, TES, HS3ST5, RNMT, LOC149351, GUCY1A2, SLC6A1, RBBP8NL, TUBGCP5, VPS33A, LPGAT1, STX8,
ARHGAP18, EPS15, SCML1, ZAR1, KGD4, MTMR4, RETREG2, ANHX, SYT9, PIKFYVE, SHISA6, NOX5, LRRC7, ATP1A3, SLC25A16, ATP11C, FAM168B, INHBB, WDFY1, GRID1, METTL8, GRM7, SLC46A3, TAX1BP1, ASNS,
ARL4C, MTOR, SMAP1, UQCRH, EAF1, ARHGAP5, FAM217A, DDX10P2, ESRRA, MRPS25, NTS, DNAAF5, TUT7, FANCF, FAM86B1, RRS1, TRMT10A, INSYN2A, DNAJC6, RNF183, VWC2, TMOD2, C5orf22, RPL34, LKAAEAR1,
BCL3, PRPSAP1, TMPPE, FUCA2, ERGIC1, MAP3K20, NTAN1, MAPK8, MRPL41, RABAC1, LEKR1, PHLDA1, KCNA5, KIFC3, SLC25A36, DDHD2, ELOVL4, EPHX1, MGST3, BBOF1, PCDHB5, PTPRD, IFT43, MTCL3, SEC24C,
CD226, KICS2, TOR1A, RNF167, MGST2, ZNF155, KCNA2, CKMT1A, ADGRB1, TBC1D16, GTF2A1, VWDE, TM9SF1, MAP1B, CHST11, IQCJ, AKR1C3, TRUB2, LOC338620, MOCS3, CHST10, COPS5, IQCH, CENPO, COX7A2,
ISM1, WWP1, VAPB, UBE2H, DYNC1LI1, CACHD1, UBAP1, ATP6V1E1, ERRFI1, KIT, PEDS1-UBE2V1, VASH2, SLC4A8, SRD5A1, ATP5PO, OR7G1, HLCS, MIMS1, HSP90AA1, CASS4, PIK3CB, NADSYN1, TRAP1, OGFRL1, LUZP1,
ANK2, ANKRD7, CDH2, NRSN1, PPP2R5D, QPCTL, TRIM69, PHF14, RAB3GAP2, AFF1, C6orf136, CDK14, CAV2, DNAJC21, FAM184B, MAP2K4, NEFL, RAB39B, EIF4G2, OXNAD1, SYT3, DMXL1, RASD2, AKAP10, SRA1,
CCND1, SIGLEC5, YPEL2, KTN1, GALT, TRIM44, LARS1, SEC24B, COX6C, TMF1, THSD7A, BRI3, RCBTB1, PYGL, NPTN, CHST8, BMP3, LAP3, PCDHB12, MYOT, NEB, MICOS13, OGDHL, CATSPER3, CKMT1B,
DECR1, HSPA4L, COX6B1, INSM2, SOD2, PIK3CA, ARL8B, CMPK2, MRPL47, ZFYVE19, STK39, UXS1, TRIQK, SLC7A8, GPR85, MPC2, KCNK2, CAPRIN1, MAP3K14, COX5B, OTX2, SLC35B1, SRGAP1, LRRN1, WDR41,
HMGB3P22, KDELR2, METTL22, ASB13, MOB4, ARHGAP20, TNFAIP2, TEX47, MTND4P12, F11, MTHFD2, GTF2H1, SEC23A, UGDH, FUCA1, RGS19, MTIF2, MRPL17, SMARCA4, RAD1, TBPL1, CARS1, TOMM40, CACNA2D4, VPS4A,
KIF6, RNF8, ISG15, PSMA4, TRIM66, VEGFA, ATP6V0B, COMMD8, SCN1B, MED12L, RPE, EIF1AX, UBE3C, PDZD11, TRPT1, CLTCL1, MTMR11, TTC39A, SNX10, SLC47A1, GRIK1, ADRB2, SYT15, PSMC5, ARHGEF7,
ATP2B1, PDSS2, NGLY1, SV2A, DIRAS1, ARHGEF11, KLHL42, LOC643923, DENND1B, PLEKHM1, SLC30A5, CEACAM22P, CNTNAP1, FAM194C, FAM199X, UBTD1, STAR, CIROZ, ACTA1, FAXC, SUSD4, OPN3, ZNF513, WIPF3, DIPK1C,
COL10A1, PLCD4, PEPD, HDC, DGKH, AGFG1, TMCC1, TRAPPC12, DYNC1H1, ZNF18, WASL, ANGPTL6, AGPAT5, NDUFS8, GPR180, SPC25, GAS2, CAPN13, MYH15, LYSMD4, LMLN, MTLN, MPP1

Low expression (406):
UTP23, ESD, EPHA7, ZNF395, TCEAL9, IFI6, SLC16A8, STX2, USP37, KCTD20, ZMIZ1, PDE1A, MIS18A, AIFM2, NME4, DANCR, MCM2, KRT10, APBA3, ADRA2C, PSPN, ZDHHC8BP, LRRC42, CTBP2, CRACR2B,
SLC49A3, C17orf107, NRROS, NAA35, SCGB3A1, FHL3, NCOR2, GSTM1, ADAM17, SNCA, SLC25A45, NTRK3, ANKRD28, MRPL42P5, XKR6, SCPEP1, TOE1, C9orf50, BKGD, TCF4, LIG1, NAB1, FABP7, GSTM3, LDAF1,
LY6G6C, ZNF789, GPX3, SRSF10, AFAP1, RPL13AP3, LALBA, PRKG1, AANAT, ITGA11, PALM3, SLC2A4RG, NRN1L, PCSK5, EFCC1, SLPI, DNAH11, SCAMP1-AS1, MTR, C22orf46P, TPT1P4, FAM228B, NMBR, LOC389332, ZNF324,
PDIA5, ST6GALNAC4, LMAN2L, DPM3, GPC4, CTBP2P4, GGT6, LOC100132356, NFIB, FLJ44635, FGFBP3, CHTF18, PRPH, SSTR2, TTTY14, STAG3L1, CNR1, NLRX1, DYNLT1, H3C15, PGLS, PTCH2, LRRC37BP1, ISLR, TRIM46,
PRR15L, AGXT, VLDLR-AS1, TRIM72, MARK2, TRAF3, RAD51D, STX10, CASP6, LINC01341, FOXP4, EMID1, CACNA1F, MTCL2, CNIH4, VMA12, FIMP1, MNS1, LRP6, CCDC59, KRTAP5-6, EEF1G, RFC3, SH3BP1, SAMD1,
KCNG1, TMEM200A, IER5, ERBB4, NDP, CPLX2, BTD, SNHG29, TLE4, ZNF562, SLC6A16, THRA, MOS, IQCN, LTO1, RPH3AL, OR2Z1, SERTAD4, RPL10, ITGA7, SNAI1, CCDC149, NLE1, LOC100287015, SNX33,
GSTM2, TNPO1, ZNF350, SLC5A5, RSPRY1, RPL30, FUT5, RPS24, WFIKKN1, DOC2A, LCE2C, KRT83, LOC100287869, KBTBD11, EIF4EBP1, SIPA1L1, RPL23, UNC5A, P3H1, DPH5, RILPL2, MAP3K2, LINC00623, PDE4C, AKR7A2,
DGKG, CCL4, EIF3E, GLDC, LOC729973, SBF1P1, NACA, LOC155060, TMEM128, SELENON, INSM1, LINC00938, KCNK10, TMEM263, SPRED3, SHF, RPL10A, SHROOM2, LMF1, TGFBI, MMP16, RPL10L, RPL10P1, SELENOM, RPS4Y2,
NEURL3, PRR11, MAU2, PGM1, H4C4, MIR9-1HG, SOX1, FXYD2, GDPD3, USP46-DT, RPL29P2, BLM, TLR9, TRIM27, STXBP5L, H3C11, SLC16A9, DCAF16, LOC100289290, KRTAP21-1, IL17RD, H3-5, TSPYL3, RPS4Y1, KLHL26,
TRIM25, ALDH16A1, TSPAN1, GSTM4, HSD3B7, MLXIP, MAF, MPPED2, TMEM105, AKR7A3, ZDHHC18, KCNJ15, PLEKHO1, KIAA1614, SPARCL1, MYCBPAP, PPP1R1C, EML6, C16orf54, OR7G2, RPL7, ARHGEF26, DDIT4L, SLC16A2, CUTALP,
PIGF, BCORL1, ZNF609, LOC100128239, RRP7BP, DDX54, BAIAP2, LOC648771, ALS2CL, GHRL, PLVAP, CBR3, TIGD1, ALYREF, TRIP4, CDHR3, LAMC1, ST3GAL6, NPFF, CD244, SMPD2, TMEM74, KRTAP6-2, SLAMF8, NUPR2,
TTC22, TSPAN4, FBXO31, DLL3, MYH14, GSTM2P1, MYOM2, POPDC2, PLA2G2C, BRINP3, SOWAHA, CASTOR3P, PHF13, GNAI1, TNRC18, OR52K2, LINC00260, AP1S2, C10orf95, LOC100129478, KDELR3, RNF149, SULF2, LOC100049716, GRAMD4,
LOC100294391, FLJ40288, PUF60, PAX6, PRRT4, ID2, FBL, TMEM134, SFRP1, BAHD1, RASGEF1C, OPRD1, ANKRD49, FLJ30901, CRYL1, PTGDR, KRT18, PUS7, LOC440311, TNIP3, PRKCI, KLF10, DUSP5P1, NFIA, GIP,
PRINS, LYN, CCND3, PAX5, CCNP, RPL23AP32, ZNRF4, IGFBP4, SIRAL2, CYP1A2, GPR137B, DHDH, GPR15LG, HNRNPC, GPM6B, CEACAM4, NPAS1, HLA-DRB4, FBLN1, RARS1, HLA-F-AS1, TXNL4B, EIF3D, SLC26A1, HAP1,
EPB41L4A-AS1, RPL12, SCARA5, H2AC1, ADGRV1, LOC145783, MAD1L1, CD99P1, DIPK2A, USP47, SNHG8, UFSP1, PNMA3, KCTD15, SLC17A7, COX19, RPL29, KLRG1, RPL8, H3C12, ESRP2, LOC100287590, A1BG, EIF1P3, RPS20,
KRTAP10-11, LSM3, NTNG2, CSKMT, TMED4, FBXL8, RPL37, RPS27, ECRG4, CALHM2, PRAC1, CRIP3, PTPRE, DAB1, OMP, CYP26B1, SPDYE1, PLOD2, CBFB, SPEN-AS1, ODC1, PRKACG, RPL28, ACBD4, PEX6,
ANKDD1A, SLC39A5, BTN3A3, CDSN, GMCL1, FNDC9

Gene set: medial geniculate complex, left
